Kinase: CSNK1D (casein kinase 1 delta)
Species: Homo sapiens
Database: KEA3, PhosD.All library
Content: substrates predicted by PhosD

Predicted substrates (359):
ABL1, AKT1, ALK, ANKRD11, APBB1, ARHGAP9, ARHGEF2, ARHGEF39, ARNT, ARNT2, ARR3, ARRB1, ARRB2, ATM, ATR, AURKB, AXIN1, BACE1, BAG3, BARD1, BCAR1, BCR, BHLHE41, BIN1, BIRC2,
BIRC3, BMAL1, BMPR2, BMX, BOC, BRAF, BRCA1, BTK, CASK, CBL, CBLL1, CD19, CDC6, CDH1, CDH3, CDK1, CDK2, CDK3, CDK5, CDK6, CDK7, CDK8, CDKN2A, CDKN2C, CDON,
CHEK2, CHL1, CHUK, CILK1, COPS2, CPSF7, CREBBP, CRK, CRKL, CSK, CSNK1A1, CSNK1D, CSNK1E, CSNK2A1, CTSD, CTTN, CUL1, CUL2, CUL3, DAB2, DAPK1, DCC, DDI1, DGCR8, DIXDC1,
DNMT3A, DNMT3B, DPF2, DSC2, DVL1, DVL2, DVL3, DYRK1B, E2F1, E2F2, ECT2, EEF2K, EGFR, EHMT2, EIF3E, ELAVL1, ELK1, ELK3, ELK4, ELOB, ENAH, EP300, EPAS1, EPOR, ERBB2,
ERBB4, ERF, ETS1, ETS2, EZR, FCGR2B, FER, FGFR1, FLNB, FN1, FOXO3, FRS2, FYN, GAB1, GAB2, GJA1, GJA3, GJA5, GORASP1, GORASP2, GRB10, GRB2, GRIP1, GRSF1, GSK3B,
GTF2H1, HCFC1, HDAC6, HIF1A, HIF3A, HMGB1, HSF1, HSF4, IFNAR1, IKBKB, IKBKE, IL27RA, INSR, IQGAP1, IRF3, IRS1, IRS2, ITCH, ITK, KANK2, KDM1A, KDM2A, KDR, KSR1, KSR2,
LATS1, LATS2, LCK, LEF1, LIFR, LIN7C, LRRK2, LYN, MAGI1, MAP2K1, MAP2K2, MAP2K4, MAP2K7, MAP3K1, MAP3K10, MAP3K2, MAP3K3, MAP3K4, MAP3K7, MAPK1, MAPK12, MAPK14, MAPK3, MAPK7, MAPK8,
MAPK8IP1, MAPK8IP2, MAPK9, MAPKAPK2, MAPKAPK5, MAX, MDM4, MET, METAP2, MGA, MITF, MKNK1, MKNK2, MNAT1, MPDZ, MTF2, MTOR, MTPN, MTSS1, MYC, MYO7A, NCOA1, NCOA2, NCOA3, NEDD4,
NEDD8, NEDD9, NEK2, NF2, NFATC2, NFATC3, NFATC4, NFKB1, NHERF1, NHERF2, NHLRC1, NOTCH1, NOXA1, NPAS2, NTRK3, PA2G4, PACSIN3, PAK1, PAK2, PALS1, PARD3, PARD6A, PATJ, PAX2, PCGF2,
PDLIM7, PDPK1, PECAM1, PER1, PER2, PER3, PHF8, PIAS4, PIK3R1, PIM1, PIN1, PKMYT1, PLEKHA7, PLK1, PLK3, PML, PPP1R13L, PPP1R9B, PRKACA, PRKCA, PRKCB, PRKCD, PRKCE, PRKCG, PRKCZ,
PRKD1, PRKD2, PRKDC, PRKN, PRMT2, PSG3, PTK2, PTPN14, PTPN21, PTPN3, PTPRB, PTPRD, PTPRM, RAD18, RAD23B, RAF1, RAPGEF2, RASSF1, RBFOX1, RBM15, RBPMS, RBX1, REL, RELA, RET,
RFX1, RING1, RNF144A, RNF185, RNF2, RNPS1, RPS6KA1, RPS6KA2, RPS6KA3, RPS6KA4, RPS6KB1, RUFY1, RUFY2, RUNX1, RUNX2, RUNX3, RUSC1, RYK, SART3, SCRIB, SFPQ, SGSM3, SH2D1A, SH2D3C, SHANK3,
SHC1, SMARCE1, SMURF1, SNRNP70, SORBS3, SOS1, SPI1, SPIB, SPTA1, SRC, SREBF1, SREBF2, STAT1, STAT3, STAT5A, STAT5B, STAT6, STUB1, SUMO1, SUMO2, SUMO3, TBX5, TCF3, TEC, TFDP1,
TFDP2, TGM2, TIAL1, TJP1, TJP2, TNIK, TNKS2, TNS3, TP53, TP53BP2, TP63, TP73, TRAF2, TRAF6, TRIM21, TRIM28, TRIM33, TRRAP, TTK, U2AF2, UBQLN4, UBTF, UHRF1, UHRF2, USP20,
USP5, VAV1, VRK2, WAS, WWOX, WWTR1, XIAP, YES1, ZDHHC17
